Pathway: Ubiquitin–Proteasome Pathway
Species: Homo sapiens
Database: SMPDB, Enrichment Map gene sets
Identifier: SMP0063816

Genes (28):
PSMA1, PSMA2, PSMA3, PSMA4, PSMA5, PSMA6, PSMA7, PSMB1, PSMB2, PSMB3, PSMB4, PSMB5, PSMB6, PSMB7, PSMC1, PSMC2, PSMC3, PSMC4, PSMC5, PSMC6, PSMD13, PSMD4, STUB1, UBA1, UBB,
UBC, UBD, UBE2E1
